Organism: Mus musculus
Source: Gene Ontology annotations
Aspect: biological process
Evidence codes: IDA direct assay; IMP mutant phenotype

Genes annotated directly (2):
- Edn1 (endothelin 1): involved in, IDA (occurs in ovary) PMID:19111534
- Ednra (endothelin receptor type A): involved in, IDA (occurs in ovary) PMID:19111534; IMP (occurs in ovary) PMID:19111534

GO term: cellular response to human chorionic gonadotropin stimulus
Any process that results in a change in state or activity of a cell (in terms of movement, secretion, enzyme production, gene expression, etc.) as a result of a human chorionic gonadotropin stimulus.
Identifier: GO:0044751
Synonyms: cellular response to human chorionic gonadotrophin stimulus
Parent terms: is a response to human chorionic gonadotropin; is a cellular response to gonadotropin stimulus
